microRNA set: monoatomic cation:bicarbonate symporter activity (GO:0140410)
Species: Mus musculus
Database: miEAA, GO Annotations indirect mature

microRNAs (19):
mmu-miR-1187 mmu-miR-190a-5p mmu-miR-297a-5p mmu-miR-301b-3p mmu-miR-30e-5p mmu-miR-466a-5p mmu-miR-466d-5p mmu-miR-466e-5p mmu-miR-466i-5p mmu-miR-466k mmu-miR-466l-5p mmu-miR-466m-3p mmu-miR-466n-3p mmu-miR-466o-3p mmu-miR-466p-5p mmu-miR-466q mmu-miR-500-3p mmu-miR-501-3p mmu-miR-7b-5p
